Ibuprofen
Homo sapiens, Harmonizome dataset DrugBank Drug Targets

A monocarboxylic acid that is propionic acid in which one of the hydrogens at position 2 is substituted by a 4-(2-methylpropyl)phenyl group. (Chemical Entities of Biological Interest Ontology, CHEBI_5855)

Link: http://www.drugbank.ca/drugs/DB01050
Set type: drug
Association: protein-drug associations by manual literature curation
Measurement: association by literature curation

Genes (21):
ABCC1, ABCC4, ALB, BCL2, CFTR, FABP2, PLAT, PPARG, PTGS1, PTGS2, SLC22A11, SLC22A6, SLC22A8, SLCO1A2, SLCO2B1, THBD, UGT1A1, UGT1A3, UGT1A9, UGT2B4, UGT2B7
